Organism: Homo sapiens
Source: DSigDB
Evidence: PubChem bioassay activity

Targets (4):
- GAA (alpha glucosidase): Potency 5.0119 uM
- GALR3 (galanin receptor 3)
- GFER (growth factor, augmenter of liver regeneration)
- POLB (DNA polymerase beta): Potency 25.1189 uM

Compound: protocatechuic acid
